Organism: Homo sapiens
Source: ChEA3 tissue library, liver
Content: genes co-expressed with the factor in samples of this tissue

Co-expressed genes (300):
EVX2, SOSTDC1, SLC26A2, TRPM6, MMP16, CDX1, ADGRL3, MALRD1, CDR1, MAB21L1, HPCAL4, HOXD12, ISL1, HOXD13, COL11A1, CILP, PLB1, CCND2, CPA2, PRKG2, FAT4, WASF1P1, ARHGAP28, COL15A1, COL21A1,
DKK2, RPL17P19, SLC26A7, GPRC6A, ATP4B, BTNL3, PDZRN3, SLC5A12, NAP1L3, CRABP1, RP11-112L18.1, COL14A1, KCNJ13, OSR2, SI, OGFRL1, RSPO2, RP3-425C14.7, RPL7P29, LRRC19, EGFL6, LAMA2, AC018865.11, BNIP5, EPHA6,
SCN3A, CDH12, PHACTR2, DNAJC19P4, CYSLTR2, TRIM2, PTCHD1, MTHFD2P2, EYA1, RFLNA, SPON1, BMP3, MUC17, FOXP2, GAN, ERCC4, GLS, CCNB1IP1P3, CARS1P2, IL6ST, HAUS1P3, TAS2R16, GRIA4, GRM3, COL8A2,
RP1-154J13.3, PDE3A, DNASE1, CDH7, OPRK1, KHDRBS2, CBLIF, OR8D4, CNTN5, ALG14, AC074290.1, GATA6, RPL39P25, ATP8A1, TPTE2P2, RP11-451G4.2, CKS1BP5, SCRG1, HS6ST3, SUZ12P1, CHSY3, BMP5, NOS2, PCDHGB6, SLITRK4,
RP11-116O11.2, RP1-154J13.2, TMEM132C, GBP1P1, BCDIN3D, CRISPLD2, RPS4XP12, CDKL1, CTD-2302A16.2, SBF2, LSAMP, SESN3, THSD7B, FAM110B, NKX2-1, TSPYL3, WNT3, CACNA1A, ZNF268, RP5-928E24.4, VN1R76P, GUCY2C, HAND2, TUBA3GP, LRRC4C,
STXBP4, SYT14, RSRC1, LRCH2, CD3G, PARD6B, EIF1AXP2, SERAC1, PCDHA10, RP11-207F8.1, PCDHB1, PCDH9, GALNT13, LRATD1, RP11-93O17.2, RAD52, TMEM132D, ZNF688, OR8S1, KATNBL1, DCUN1D3, ZNF66, ADRB1, DNAJB5P1, TRIM72,
OLFM3, CELF5, TMEM144, SPATA17, FAM110D, LMO3, RP5-994D16.11, KLHL1, CSF2RA, RP11-43P5.1, PCNX2, BRINP3, RNASEH2B, GPR63, LLNLF-187D8.1, CEP85L, KCTD10P1, HMGN1P14, PTCH1, RP11-358L22.2, FABP2, LRRC37A, OR10G6, MTHFD2P1, GDPGP1,
GUCY1A2, CCNG2, RARB, KB-1247B1.1, ALX4, SLC30A7, CTD-2062F14.2, RP11-820K3.2, MYO3B, ATP4A, CTNNB1, GPR85, RP11-379I19.2, AC002429.5, RPL13, CNTN4, GASK1B, AC003002.6, PXYLP1, NPNT, PPM1N, UBTFL9, RP11-420K10.1, RP1-232L24.5, FBXL17,
PPIL6, PRDM11, EFR3B, CERS6, ZNF333, MS4A15, GPATCH2, RP11-552E4.3, PPP1CB, DPP6, ZDHHC15, PCDHB2, MSX1, GCM1, OR7E55P, RPGRIP1, NXPE1, GABBR2, KLHL8, KB-288A10.17, DCLRE1C, GDAP2, TTN, CSRNP3, ASCL4,
HIPK3, KCNE4, SEMA3D, RP11-154D6.2, MYOG, RP11-507K12.1, CCR4, TRO, KIAA1210, NDNF, RP11-509P12.1, COL19A1, C10orf67, RPL7AP64, IL5RA, TUBA3E, RP11-340E6.1, FILIP1, SLC26A4, RPS2P45, RP11-1223D19.2, TUBA3D, OR7E148P, KCNH5, MEST,
PRSS35, CDC42SE1, CCSER1, FAM135A, SEMA3A, ZDHHC20, ZNF778, CPEB1, PALS2, KCNA4, RP11-113I24.1, BTBD3, PGM5, RP11-301M17.1, ARHGAP44, RP11-503N18.5, ZNF284, KDR, S100G, MAGI2, MTATP6P23, H4C16, SOD2P1, KCNB2, SLC38A6,
FAM216B, PABPC5, ZNF280B, ATP8A2, CCDC192, RP11-350G24.2, AC011155.1, NRXN1, PLAGL2, SLC7A4, RPS3AP46, FAM76A, MATN2, MAPKBP1, TNFSF13B, CNR2, VWA2, ARID5B, DNAJB14, PRDM5, ALG1L2, RPL31P53, MAP9, LRRC4, ZNF320

Transcription factor: ZNF536 (zinc finger protein 536)
